Gene set: Basilar migraine
Species: Homo sapiens
Database: Enrichr library Rare Diseases AutoRIF ARCHS4 Predictions
Set type: genes associated with a disease
Resource: https://amp.pharm.mssm.edu/geneshot/

Genes (200):
A2M, ABCA2, ABCD1, ABR, ACADVL, ACAP3, ACSM5, ADD1, ADH1B, AGAP3, AGPAT3, ALDH2, ALDH4A1, ANAPC2, APOC1, ARHGAP31, ARHGEF10L, ARHGEF11, ARHGEF17, ARHGEF2, ARL8A, ATN1, ATRN, ATXN7L3, BCL2L2,
BCL3, BOK, C1orf115, C1QC, C1R, C1S, C2, C3, C4A, C4B, CAMKK2, CAMTA2, CD68, CD81, CDC42BPB, CFB, CFH, CHMP4B, CIC, CLCN7, CLIP2, CLPTM1, CLSTN3, CTIF, CTSD,
CTSF, CTSZ, CYP27A1, DAB2IP, DLG4, DNAJB2, DNAJC5, DNM2, ENG, EPAS1, EPB41L3, EPHX1, FAM20C, FCGRT, FOSL2, FURIN, GAA, GAK, GAS7, GJB1, GLUD1, GNA11, GNB1, GNS, GRAMD4,
GRINA, GRN, GSN, H6PD, HTRA1, IL13RA1, INF2, IQSEC1, ITIH1, ITPK1, KIF1C, KLF9, LAMB2, LAMP1, LRP1, LYNX1, MAN2B1, MAN2C1, MAOB, MAPK8IP3, MAPKAPK2, MEGF8, MGAT1, MGAT4B, MGLL,
MINK1, MRAS, MTSS2, MVP, MYO9B, NACC2, NAGLU, NBL1, NCOR2, NCS1, NDRG2, NDST1, NFE2L1, NFIC, NR1I2, NUCB1, OGDH, OGFR, PAH, PC, PDXK, PFKFB3, PHLDB1, PI4KA, PIP5K1C,
PKD1, PLEKHM2, PLXNB2, PLXND1, PNPLA6, PPARD, PPP1R12C, PPP3R1, PPP6R2, PRKACA, PSAP, PXDC1, RAB5B, RAB5C, RALGDS, RAPGEF1, RP11-958N24.1, RRBP1, RUSF1, RXRA, SBF1, SCAF1, SDF4, SEC16B, SELENOP,
SH3PXD2A, SIRPA, SKI, SLC12A4, SLC2A2, SLC38A10, SLC66A2, SLCO2B1, SORBS3, SORT1, SPSB1, SPTAN1, SPTBN1, SRC, ST6GALNAC6, SYNPO, TAOK2, TBC1D2B, TBC1D9B, TEF, TFE3, TGOLN2, THRA, TLN1, TMBIM1,
TMEM127, TMEM259, TMEM63B, TMT1A, TNIP1, TNS1, TNS2, TNS3, TOLLIP, TOM1, TOM1L2, TP53INP2, TPCN1, TRIM8, TTYH3, USF2, WBP2, WDR81, WDTC1, ZBTB4, ZBTB47, ZC3H7B, ZCCHC24, ZMIZ2, ZSWIM8
